Compound: Kinome_917
Species: Homo sapiens
Database: DSigDB
Evidence: kinase inhibitor profiling, Roche panel

Targets (1):
- CDC7 (cell division cycle 7): Ki 12.5893 nM
